Organism: Homo sapiens
Source: Human Phenotype Ontology gene annotations

Genes with this phenotype in their diseases (3):
- ABCA3 (ATP binding cassette subfamily A member 3): interstitial lung disease due to ABCA3 deficiency (OMIM:610921, 8/11)
- NKX2-1 (NK2 homeobox 1): brain-lung-thyroid syndrome (OMIM:610978, 1/13)
- SFTPC (surfactant protein C): surfactant metabolism dysfunction, pulmonary, 2 (OMIM:610913, 6/6)

Phenotype: Cystic pattern on pulmonary HRCT
On pulmonary high-resolution computed tomography, the cystic pattern is composed by well-defined, round and circumscribed air-containing parenchymal spaces with a well-defined wall and interface with normal lung. The wall of the cysts may be uniform or varied in thickness, but usually is thin (less than 2 mm) and occurs without associated emphysema.
Identifier: HP:0025394
Parent terms: is a Pulmonary interstitial high-resolution computed tomography abnormality
